Relations of Homo sapiens ZNF425 in curated interaction databases, through Pathway Commons

ZNF425 interacts with KRTAP10-7 (IntAct/BioGRID) [PMID 25416956].